Organism: Drosophila melanogaster
Source: Alliance of Genome Resources disease annotations
Evidence codes: IEA electronic annotation

Associated genes (1):
- betaTub60D (beta-Tubulin at 60D): implicated via orthology, IEA based on TUBB6 (Hsa)

Disease: congenital facial palsy with ptosis and velopharyngeal dysfunction
A syndrome characterized by variable congenital nonprogressive bilateral facial palsy, velopharyngeal dysfunction, and ptosis, without limitation of ocular abduction, limb abnormalities, or impaired cognition that has material basis in heterozygous mutation in the TUBB6 gene on chromosome 18p11.
Identifier: DOID:0070743
Synonyms: FPVEPD; TUBB6-related condition
Parent terms: is a autosomal dominant disease; is a facial paralysis; is a syndrome
